# hsa-miR-23b

Organism: Homo sapiens
Source: miRecords validated targets

Validated targets (2):
- MET (MET proto-oncogene, receptor tyrosine kinase): PMID 19490101
- PLAU (plasminogen activator, urokinase): PMID 19490101
